# post-Golgi vesicle-mediated transport

Organism: Caenorhabditis elegans
Source: Gene Ontology annotations
Aspect: biological process
Evidence codes: IBA biological aspect of ancestor; IEA electronic annotation

The directed movement of substances from the Golgi to other parts of the cell, including organelles and the plasma membrane, mediated by small transport vesicles.

Genes annotated directly (2):
- rpi-2 (Protein XRP2): involved in, IBA; IEA
- ZK970.8 (Mss4 protein): involved in, IBA

Further genes annotated to more specific terms (30):
- apd-3 (AP-3 complex subunit delta;AP-3 complex subunit delta domain-containing protein)
- apm-1 (MHD domain-containing protein)
- apm-3 (MHD domain-containing protein)
- aps-3 (AP complex mu/sigma subunit domain-containing protein)
- apt-9 (ADP-ribosylation factor-binding protein GGA1)
- C16A11.2 (CCDC93 N-terminal domain-containing protein;DUF4200 domain-containing protein)
- C31E10.5 (CCDC93 N-terminal domain-containing protein)
- C31E10.6 (CCDC93 N-terminal domain-containing protein)
- cln-3.1 (Battenin)
- cln-3.2 (Battenin)
- dpy-23 (AP-2 complex subunit mu)
- exoc-8 (Exocyst component Exo84 C-terminal domain-containing protein;PH domain-containing protein)
- lgl-1 (Lethal giant larvae homologue 2 domain-containing protein)
- mon-2 (Monensin-resistant homolog 2)
- nsf-1 (Vesicle-fusing ATPase)
- pad-1 (Protein pad-1)
- phaf-1 (PHAF1 protein T01G9.2)
- R12B2.2 (Golgin-45)
- rab-14 (Ras-related protein Rab-14)
- ril-2 (RNAi-Induced Longevity)
- sec-15 (Exocyst complex component 6)
- sec-3 (Exocyst complex component 1)
- sec-8 (Exocyst complex component 4)
- T03F1.12 (Protein SYS1 homolog)
- tat-5 (Phospholipid-transporting ATPase;putative phospholipid-transporting ATPase tat-5)
- tom-1 (Lethal giant larvae homologue 2 domain-containing protein;V-SNARE coiled-coil homology domain-containing protein)
- unc-101 (AP-1 complex subunit mu-1-I;MHD domain-containing protein)
- vti-1 (t-SNARE coiled-coil homology domain-containing protein)
- Y47G6A.18 (Golgi phosphoprotein 3 homolog sauron)
- Y54E10BR.2 (ADP-ribosylation factor-related protein 1)

Identifier: GO:0006892
Synonyms: post-Golgi transport
Parent terms: is a Golgi vesicle transport
Child terms with annotated genes: Golgi to plasma membrane transport (16); Golgi to endosome transport (5); Golgi to vacuole transport (10)
